# intracellular membrane-bounded organelle

Organism: Nakaseomyces glabratus CBS 138
Source: Gene Ontology annotations
Aspect: cellular component
Further genes annotated only to more specific terms: 568
Evidence codes: IEA electronic annotation

Organized structure of distinctive morphology and function, bounded by a single or double lipid bilayer membrane and occurring within the cell. Includes the nucleus, mitochondria, plastids, vacuoles, and vesicles. Excludes the plasma membrane.

Genes annotated directly (1):
- CAGL0L12078g: located in, IEA

Identifier: GO:0043231
Synonyms: intracellular membrane-enclosed organelle
Parent terms: is a membrane-bounded organelle; is a intracellular organelle
Child terms with annotated genes: nucleus (319); mitochondrion (109); vacuole (42); endoplasmic reticulum (53); Golgi apparatus (25); cis-Golgi network (3); microbody (22); intracellular vesicle (23)
